dUMP biosynthetic process
Saccharomyces cerevisiae S288C, Gene Ontology annotations

The chemical reactions and pathways resulting in the formation of dUMP, deoxyuridine monophosphate (2'-deoxyuridine 5'-phosphate).

Identifier: GO:0006226
Synonyms: dUMP anabolism; dUMP biosynthesis; dUMP formation; dUMP synthesis
Parent terms: is a pyrimidine deoxyribonucleoside monophosphate biosynthetic process; is a pyrimidine deoxyribonucleotide biosynthetic process; is a dUMP metabolic process
Aspect: biological process
Evidence codes: IBA biological aspect of ancestor; IEA electronic annotation; IMP mutant phenotype

Genes annotated directly (2):
- DCD1 (deoxycytidine monophosphate deaminase): involved in, IMP PMID:6373725; IBA
- DUT1 (bifunctional dITP/dUTP diphosphatase): involved in, IEA; IBA
